Transcription factor: SIR2 (NAD-dependent histone deacetylase SIR2)
Species: Saccharomyces cerevisiae
Database: TFLink, small- and large-scale evidence

Targets (5):
CCW12 GIS4 SPB1 TRM12 YRF1-6
